microRNA set: SPECC1L
Species: Homo sapiens
Database: miEAA, NPInter mature

microRNAs (16):
- hsa-miR-520a-5p
- hsa-miR-526b-3p
- hsa-miR-302b-3p
- hsa-miR-520d-5p
- hsa-miR-520b-3p
- hsa-miR-373-3p
- hsa-miR-100-5p
- hsa-miR-520c-3p
- hsa-miR-339-5p
- hsa-miR-302d-3p
- hsa-miR-520f-3p
- hsa-miR-186-3p
- hsa-miR-302a-3p
- hsa-miR-302e
- hsa-miR-372-3p
- hsa-miR-520e-3p
